# G2/M transition of mitotic cell cycle

Organism: Candida albicans SC5314
Source: Gene Ontology annotations
Aspect: biological process
Evidence codes: IBA biological aspect of ancestor; IEA electronic annotation; IGI genetic interaction; IMP mutant phenotype; ISS sequence or structural similarity

The mitotic cell cycle transition by which a cell in G2 commits to M phase. The process begins when the kinase activity of M cyclin/CDK complex reaches a threshold high enough for the cell cycle to proceed. This is accomplished by activating a positive feedback loop that results in the accumulation of unphosphorylated and active M cyclin/CDK complex.

Genes annotated directly (7):
- DAD2 (Dad2p): acts upstream of or within, IMP PMID:37793775
- SWE1 (tyrosine protein kinase): acts upstream of or within, IGI with CGD:CAL0003735 PMID:19778960
- CDC4 (SCF ubiquitin ligase complex subunit): acts upstream of or within, IGI with SGD:S000001885 PMID:16228290
- SHP1 (protein phosphatase regulator): acts upstream of or within, IMP PMID:22542681
- CDC28 (cyclin-dependent serine/threonine-protein kinase): acts upstream of or within, ISS PMID:8654974; IEA | involved in, IBA
- IML3: acts upstream of or within, IMP PMID:39126650
- SLA2 (Sla2p): acts upstream of or within, IMP PMID:19778960

Genes annotated directly: involved in, IBA (10):
- PRR2 (Prr2p)
- GIN4 (protein kinase)
- CDC7 (serine/threonine protein kinase)
- MIH1 (putative tyrosine protein phosphatase)
- SHA3 (putative serine/threonine protein kinase)
- KIN3 (serine/threonine protein kinase)
- KSP1 (putative serine/threonine protein kinase)
- PTK2 (protein kinase)
- CAALFM_C702220CA (uncharacterized protein)
- HSL1 (protein kinase)

Identifier: GO:0000086
Synonyms: mitotic G2/M transition
Parent terms: is a mitotic cell cycle phase transition; is a cell cycle G2/M phase transition
